Organism: Mus musculus
Source: miEAA, miRTarBase mature

microRNAs (1):
mmu-miR-34a-5p

microRNA set: Brca1
